# NME2P1

Organism: Homo sapiens
Source: Enrichr library BioPlex 2017
Set type: proteins that physically interact with the named protein or belong to its complex
Resource: http://bioplex.hms.harvard.edu/

Genes (36):
NPC2, UBE2J1, FOXR2, SLC25A36, CKMT2, LRAT, PDK1, BIN3, P2RY12, NFYA, MBD5, SLC44A5, POP4, VASH2, NDUFAF5, ATXN2, MOGAT2, ARL6IP6, TMEM53, RNF26, NFKBIA, RDH5, SLC39A1, GAST, CLRN3,
HSD17B6, SETX, GPM6B, C11orf24, CABCOCO1, FGB, OR2K2, UCP1, RDH12, NME3, OR5F1
